xanthine dehydrogenase activity
Homo sapiens, Gene Ontology annotations

Catalysis of the reaction: xanthine + NAD+ + H2O = urate + NADH + H+.

Identifier: GO:0004854
Parent terms: is a oxidoreductase activity, acting on CH or CH2 groups, NAD or NADP as acceptor
Aspect: molecular function
Evidence codes: IBA biological aspect of ancestor; IDA direct assay; IEA electronic annotation

Genes annotated directly (1):
- XDH (xanthine dehydrogenase): enables, IDA PMID:8670112; IEA; IBA
